Organism: Homo sapiens
Source: CellMarker 2.0 (part 2 of 9)
Tissue: Fetal kidney
Condition: normal

Marker genes, continued:
- CAP1: single-cell sequencing (PMID 30093597)
- CAPN1: single-cell sequencing (PMID 30093597)
- CAPN12: single-cell sequencing (PMID 30093597)
- CAPN15: single-cell sequencing (PMID 30093597)
- CAPN2: single-cell sequencing (PMID 30093597)
- CAPNS1 (calpain small subunit 1): single-cell sequencing (PMID 30093597)
- CAPZA1: single-cell sequencing (PMID 30093597)
- CAPZB: single-cell sequencing (PMID 30093597)
- CARD11: single-cell sequencing (PMID 30093597)
- CARD16: single-cell sequencing (PMID 30093597)
- CARD8: single-cell sequencing (PMID 30093597)
- CARHSP1: single-cell sequencing (PMID 30093597)
- CARINH: reported as C5orf56; single-cell sequencing (PMID 30093597)
- CARNMT1: single-cell sequencing (PMID 30093597)
- CASK: single-cell sequencing (PMID 30093597)
- CASP1: single-cell sequencing (PMID 30093597)
- CASP10: single-cell sequencing (PMID 30093597)
- CASP3: single-cell sequencing (PMID 30093597)
- CASP4: single-cell sequencing (PMID 30093597)
- CASP7: single-cell sequencing (PMID 30093597)
- CASP8: single-cell sequencing (PMID 30093597)
- CASP8AP2: single-cell sequencing (PMID 30093597)
- CASTOR1: reported as GATSL3; single-cell sequencing (PMID 30093597)
- CAT: single-cell sequencing (PMID 30093597)
- CBFA2T2: single-cell sequencing (PMID 30093597)
- CBFB (core-binding factor subunit beta): single-cell sequencing (PMID 30093597)
- CBLB: single-cell sequencing (PMID 30093597)
- CBLL1: single-cell sequencing (PMID 30093597)
- CBX3: single-cell sequencing (PMID 30093597)
- CBX8: single-cell sequencing (PMID 30093597)
- CCAR1: single-cell sequencing (PMID 30093597)
- CCDC102A: single-cell sequencing (PMID 30093597)
- CCDC107: single-cell sequencing (PMID 30093597)
- CCDC12: single-cell sequencing (PMID 30093597)
- CCDC127: single-cell sequencing (PMID 30093597)
- CCDC137: single-cell sequencing (PMID 30093597)
- CCDC141 (coiled-coil domain containing 141): single-cell sequencing (PMID 30093597)
- CCDC146: single-cell sequencing (PMID 30093597)
- CCDC152: single-cell sequencing (PMID 30093597)
- CCDC167: single-cell sequencing (PMID 30093597)
- CCDC174: single-cell sequencing (PMID 30093597)
- CCDC186: single-cell sequencing (PMID 30093597)
- CCDC25: single-cell sequencing (PMID 30093597)
- CCDC28A: single-cell sequencing (PMID 30093597)
- CCDC28B: single-cell sequencing (PMID 30093597)
- CCDC32: reported as C15orf57; single-cell sequencing (PMID 30093597)
- CCDC43: single-cell sequencing (PMID 30093597)
- CCDC47: single-cell sequencing (PMID 30093597)
- CCDC50: single-cell sequencing (PMID 30093597)
- CCDC57: single-cell sequencing (PMID 30093597)
- CCDC59 (coiled-coil domain containing 59): single-cell sequencing (PMID 30093597)
- CCDC69: single-cell sequencing (PMID 30093597)
- CCDC85B: single-cell sequencing (PMID 30093597)
- CCDC88B: single-cell sequencing (PMID 30093597)
- CCDC88C: single-cell sequencing (PMID 30093597)
- CCDC90B: single-cell sequencing (PMID 30093597)
- CCDC91: single-cell sequencing (PMID 30093597)
- CCDC93: single-cell sequencing (PMID 30093597)
- CCDC97: single-cell sequencing (PMID 30093597)
- CCHCR1 (coiled-coil alpha-helical rod protein 1): single-cell sequencing (PMID 30093597)
- CCL3: single-cell sequencing (PMID 30093597)
- CCL3L3: single-cell sequencing (PMID 30093597)
- CCL4: single-cell sequencing (PMID 30093597)
- CCL4L2: single-cell sequencing (PMID 30093597)
- CCL5: single-cell sequencing (PMID 30093597)
- CCNC (cyclin C): single-cell sequencing (PMID 30093597)
- CCND2: single-cell sequencing (PMID 30093597)
- CCND3: single-cell sequencing (PMID 30093597)
- CCNDBP1: single-cell sequencing (PMID 30093597)
- CCNF: single-cell sequencing (PMID 30093597)
- CCNG1: single-cell sequencing (PMID 30093597)
- CCNG2 (cyclin G2): single-cell sequencing (PMID 30093597)
- CCNH: single-cell sequencing (PMID 30093597)
- CCNI: single-cell sequencing (PMID 30093597)
- CCNJL: single-cell sequencing (PMID 30093597)
- CCNK: single-cell sequencing (PMID 30093597)
- CCNL1: single-cell sequencing (PMID 30093597)
- CCNL2: single-cell sequencing (PMID 30093597)
- CCNQ: reported as FAM58A; single-cell sequencing (PMID 30093597)
- CCNT1: single-cell sequencing (PMID 30093597)
- CCNT2: single-cell sequencing (PMID 30093597)
- CCPG1: single-cell sequencing (PMID 30093597)
- CCR6 (C-C motif chemokine receptor 6): single-cell sequencing (PMID 30093597)
- CCR7: single-cell sequencing (PMID 30093597)
- CCSER2: single-cell sequencing (PMID 30093597)
- CCT2 (chaperonin containing TCP1 subunit 2): single-cell sequencing (PMID 30093597)
- CCT3: single-cell sequencing (PMID 30093597)
- CCT4: single-cell sequencing (PMID 30093597)
- CCT5 (chaperonin containing TCP1 subunit 5): single-cell sequencing (PMID 30093597)
- CCT6A: single-cell sequencing (PMID 30093597)
- CCT7: single-cell sequencing (PMID 30093597)
- CCT8: single-cell sequencing (PMID 30093597)
- CCZ1: single-cell sequencing (PMID 30093597)
- CCZ1B: single-cell sequencing (PMID 30093597)
- CD151: single-cell sequencing (PMID 30093597)
- CD160: single-cell sequencing (PMID 30093597)
- CD164: single-cell sequencing (PMID 30093597)
- CD2 (CD2 molecule): single-cell sequencing (PMID 30093597)
- CD244: single-cell sequencing (PMID 30093597)
- CD247: single-cell sequencing (PMID 30093597)
- CD27: single-cell sequencing (PMID 30093597)
- CD2AP: single-cell sequencing (PMID 30093597)
- CD2BP2 (CD2 cytoplasmic tail binding protein 2): single-cell sequencing (PMID 30093597)
- CD320: single-cell sequencing (PMID 30093597)
- CD37: single-cell sequencing (PMID 30093597)
- CD38: single-cell sequencing (PMID 30093597)
- CD3D: experiment (PMID 30093597); single-cell sequencing (PMID 30093597)
- CD3E: single-cell sequencing (PMID 30093597)
- CD3G: single-cell sequencing (PMID 30093597)
- CD44: single-cell sequencing (PMID 30093597)
- CD46: single-cell sequencing (PMID 30093597)
- CD47: single-cell sequencing (PMID 30093597)
- CD48: single-cell sequencing (PMID 30093597)
- CD52: experiment (PMID 30093597); single-cell sequencing (PMID 30093597)
- CD53: single-cell sequencing (PMID 30093597)
- CD55 (CD55 molecule (Cromer blood group)): single-cell sequencing (PMID 30093597)
- CD58: single-cell sequencing (PMID 30093597)
- CD6: single-cell sequencing (PMID 30093597)
- CD63: single-cell sequencing (PMID 30093597)
- CD69: single-cell sequencing (PMID 30093597)
- CD7: experiment (PMID 30093597); single-cell sequencing (PMID 30093597)
- CD70: single-cell sequencing (PMID 30093597)
- CD72: single-cell sequencing (PMID 30093597)
- CD74: single-cell sequencing (PMID 30093597)
- CD79B: single-cell sequencing (PMID 30093597)
- CD81: single-cell sequencing (PMID 30093597)
- CD83 (CD83 molecule): single-cell sequencing (PMID 30093597)
- CD8A: single-cell sequencing (PMID 30093597)
- CD96: single-cell sequencing (PMID 30093597)
- CD99: single-cell sequencing (PMID 30093597)
- CDADC1: single-cell sequencing (PMID 30093597)
- CDC123: single-cell sequencing (PMID 30093597)
- CDC14A: single-cell sequencing (PMID 30093597)
- CDC16 (cell division cycle 16): single-cell sequencing (PMID 30093597)
- CDC25B: single-cell sequencing (PMID 30093597)
- CDC26: single-cell sequencing (PMID 30093597)
- CDC37: single-cell sequencing (PMID 30093597)
- CDC37L1: single-cell sequencing (PMID 30093597)
- CDC40: single-cell sequencing (PMID 30093597)
- CDC42: single-cell sequencing (PMID 30093597)
- CDC42SE1: single-cell sequencing (PMID 30093597)
- CDC42SE2: single-cell sequencing (PMID 30093597)
- CDC50A: single-cell sequencing (PMID 30093597)
- CDC5L: single-cell sequencing (PMID 30093597)
- CDC73: single-cell sequencing (PMID 30093597)
- CDCA4 (cell division cycle associated 4): single-cell sequencing (PMID 30093597)
- CDCA7 (cell division cycle associated 7): single-cell sequencing (PMID 30093597)
- CDCA8: single-cell sequencing (PMID 30093597)
- CDIPT: single-cell sequencing (PMID 30093597)
- CDK11A: single-cell sequencing (PMID 30093597)
- CDK11B (cyclin dependent kinase 11B): single-cell sequencing (PMID 30093597)
- CDK12 (cyclin dependent kinase 12): single-cell sequencing (PMID 30093597)
- CDK13: single-cell sequencing (PMID 30093597)
- CDK17: single-cell sequencing (PMID 30093597)
- CDK2AP2: single-cell sequencing (PMID 30093597)
- CDK5RAP1 (CDK5RAP1 mitochondrial tRNA methylthiotransferase): single-cell sequencing (PMID 30093597)
- CDK5RAP3: single-cell sequencing (PMID 30093597)
- CDK7: single-cell sequencing (PMID 30093597)
- CDKN1B (cyclin dependent kinase inhibitor 1B): single-cell sequencing (PMID 30093597)
- CDKN2A: single-cell sequencing (PMID 30093597)
- CDKN2AIP: single-cell sequencing (PMID 30093597)
- CDKN2B: single-cell sequencing (PMID 30093597)
- CDKN2D: single-cell sequencing (PMID 30093597)
- CDS2: single-cell sequencing (PMID 30093597)
- CDT1: single-cell sequencing (PMID 30093597)
- CDYL: single-cell sequencing (PMID 30093597)
- CEBPB: single-cell sequencing (PMID 30093597)
- CEBPD: single-cell sequencing (PMID 30093597)
- CEBPZ: single-cell sequencing (PMID 30093597)
- CEBPZOS: single-cell sequencing (PMID 30093597)
- CELF2: single-cell sequencing (PMID 30093597)
- CEMIP2: reported as TMEM2; single-cell sequencing (PMID 30093597)
- CENPC: single-cell sequencing (PMID 30093597)
- CENPK: single-cell sequencing (PMID 30093597)
- CENPM: single-cell sequencing (PMID 30093597)
- CENPT (centromere protein T): single-cell sequencing (PMID 30093597)
- CEP104: single-cell sequencing (PMID 30093597)
- CEP135: single-cell sequencing (PMID 30093597)
- CEP250: single-cell sequencing (PMID 30093597)
- CEP44: single-cell sequencing (PMID 30093597)
- CEP57: single-cell sequencing (PMID 30093597)
- CEP76 (centrosomal protein 76): single-cell sequencing (PMID 30093597)
- CEP78: single-cell sequencing (PMID 30093597)
- CEP83: single-cell sequencing (PMID 30093597)
- CEP97: single-cell sequencing (PMID 30093597)
- CERK: single-cell sequencing (PMID 30093597)
- CERS4: single-cell sequencing (PMID 30093597)
- CERS5 (ceramide synthase 5): single-cell sequencing (PMID 30093597)
- CETN2: single-cell sequencing (PMID 30093597)
- CFAP20: single-cell sequencing (PMID 30093597)
- CFAP298: reported as C21orf59; single-cell sequencing (PMID 30093597)
- CFAP36: single-cell sequencing (PMID 30093597)
- CFAP410: reported as C21orf2; single-cell sequencing (PMID 30093597)
- CFAP68: single-cell sequencing (PMID 30093597)
- CFAP97 (cilia and flagella associated protein 97): single-cell sequencing (PMID 30093597)
- CFDP1: single-cell sequencing (PMID 30093597)
- CFH: single-cell sequencing (PMID 30093597)
- CFL1: single-cell sequencing (PMID 30093597)
- CFLAR: single-cell sequencing (PMID 30093597)
- CGAS: reported as MB21D1; single-cell sequencing (PMID 30093597)
- CGGBP1 (CGG triplet repeat binding protein 1): single-cell sequencing (PMID 30093597)
- CHCHD2: single-cell sequencing (PMID 30093597)
- CHCHD3: single-cell sequencing (PMID 30093597)
- CHCHD5: single-cell sequencing (PMID 30093597)
- CHCHD7: single-cell sequencing (PMID 30093597)
- CHD1: single-cell sequencing (PMID 30093597)
- CHD1L: single-cell sequencing (PMID 30093597)
- CHD2: single-cell sequencing (PMID 30093597)
- CHD3: single-cell sequencing (PMID 30093597)
- CHD4: single-cell sequencing (PMID 30093597)
- CHD6: single-cell sequencing (PMID 30093597)
- CHD9: single-cell sequencing (PMID 30093597)
- CHEK1: single-cell sequencing (PMID 30093597)
- CHERP: single-cell sequencing (PMID 30093597)
- CHFR: single-cell sequencing (PMID 30093597)
- CHI3L2: single-cell sequencing (PMID 30093597)
- CHIC1: single-cell sequencing (PMID 30093597)
- CHIC2: single-cell sequencing (PMID 30093597)
- CHMP1A (charged multivesicular body protein 1A): single-cell sequencing (PMID 30093597)
- CHMP1B: single-cell sequencing (PMID 30093597)
- CHMP2A: single-cell sequencing (PMID 30093597)
- CHMP2B: single-cell sequencing (PMID 30093597)
- CHMP4A: single-cell sequencing (PMID 30093597)
- CHMP4B: single-cell sequencing (PMID 30093597)
- CHMP6: single-cell sequencing (PMID 30093597)
- CHMP7: single-cell sequencing (PMID 30093597)
- CHRAC1: single-cell sequencing (PMID 30093597)
- CHRNB1: single-cell sequencing (PMID 30093597)
- CHST11: single-cell sequencing (PMID 30093597)
- CHST12 (carbohydrate sulfotransferase 12): single-cell sequencing (PMID 30093597)
- CHST2: single-cell sequencing (PMID 30093597)
- CHTOP: single-cell sequencing (PMID 30093597)
- CHURC1: single-cell sequencing (PMID 30093597)
- CIAO1: single-cell sequencing (PMID 30093597)
- CIAO2B: reported as FAM96B; single-cell sequencing (PMID 30093597)
- CIAPIN1: single-cell sequencing (PMID 30093597)
- CIB1: single-cell sequencing (PMID 30093597)
- CIDEB: single-cell sequencing (PMID 30093597)
- CINP (cyclin dependent kinase 2 interacting protein): single-cell sequencing (PMID 30093597)
- CIRBP (cold inducible RNA binding protein): single-cell sequencing (PMID 30093597)
- CIRSR (corepressor of RBPJ and splicing regulator): single-cell sequencing (PMID 30093597)
- CISD1: single-cell sequencing (PMID 30093597)
- CISD3 (CDGSH iron sulfur domain 3): single-cell sequencing (PMID 30093597)
- CIZ1: single-cell sequencing (PMID 30093597)
- CKLF: single-cell sequencing (PMID 30093597)
- CKMT2: single-cell sequencing (PMID 30093597)
- CKMT2-AS1 (CKMT2 antisense RNA 1): single-cell sequencing (PMID 30093597)
- CKS2 (CDC28 protein kinase regulatory subunit 2): single-cell sequencing (PMID 30093597)
- CLASP1: single-cell sequencing (PMID 30093597)
- CLASP2: single-cell sequencing (PMID 30093597)
- CLDND1: single-cell sequencing (PMID 30093597)
- CLEC2B: single-cell sequencing (PMID 30093597)
- CLEC2D: single-cell sequencing (PMID 30093597)
- CLIC1: single-cell sequencing (PMID 30093597)
- CLIC3: single-cell sequencing (PMID 30093597)
- CLINT1: single-cell sequencing (PMID 30093597)
- CLK1: single-cell sequencing (PMID 30093597)
- CLK3: single-cell sequencing (PMID 30093597)
- CLK4: single-cell sequencing (PMID 30093597)
- CLNS1A: single-cell sequencing (PMID 30093597)
- CLP1: single-cell sequencing (PMID 30093597)
- CLPP: single-cell sequencing (PMID 30093597)
- CLPTM1: single-cell sequencing (PMID 30093597)
- CLPX (caseinolytic mitochondrial matrix peptidase chaperone subunit X): single-cell sequencing (PMID 30093597)
- CLSPN: single-cell sequencing (PMID 30093597)
- CLSTN3: single-cell sequencing (PMID 30093597)
- CLTB: single-cell sequencing (PMID 30093597)
- CMC1: single-cell sequencing (PMID 30093597)
- CMC2: single-cell sequencing (PMID 30093597)
- CMPK1: single-cell sequencing (PMID 30093597)
- CMTM3: single-cell sequencing (PMID 30093597)
- CMTM6: single-cell sequencing (PMID 30093597)
- CMTR2: single-cell sequencing (PMID 30093597)
- CNBP: single-cell sequencing (PMID 30093597)
- CNIH1: single-cell sequencing (PMID 30093597)
- CNN2: single-cell sequencing (PMID 30093597)
- CNNM2: single-cell sequencing (PMID 30093597)
- CNOT1: single-cell sequencing (PMID 30093597)
- CNOT11 (CCR4-NOT transcription complex subunit 11): single-cell sequencing (PMID 30093597)
- CNOT2: single-cell sequencing (PMID 30093597)
- CNOT4: single-cell sequencing (PMID 30093597)
- CNOT6L: single-cell sequencing (PMID 30093597)
- CNOT7: single-cell sequencing (PMID 30093597)
- CNOT9: reported as RQCD1; single-cell sequencing (PMID 30093597)
- CNP: single-cell sequencing (PMID 30093597)
- CNPPD1: single-cell sequencing (PMID 30093597)
- CNPY2: single-cell sequencing (PMID 30093597)
- CNPY3: single-cell sequencing (PMID 30093597)
- CNR2: single-cell sequencing (PMID 30093597)
- CNTRL (centriolin): single-cell sequencing (PMID 30093597)
- COA1: single-cell sequencing (PMID 30093597)
- COA3: single-cell sequencing (PMID 30093597)
- COASY: single-cell sequencing (PMID 30093597)
- COG2: single-cell sequencing (PMID 30093597)
- COG3 (component of oligomeric golgi complex 3): single-cell sequencing (PMID 30093597)
- COG4: single-cell sequencing (PMID 30093597)
- COG7: single-cell sequencing (PMID 30093597)
- COL18A1: single-cell sequencing (PMID 30093597)
- COL1A1: single-cell sequencing (PMID 30093597)
- COL1A2: single-cell sequencing (PMID 30093597)
- COL27A1: single-cell sequencing (PMID 30093597)
- COL3A1: single-cell sequencing (PMID 30093597)
- COL4A4: single-cell sequencing (PMID 30093597)
- COL6A3: single-cell sequencing (PMID 30093597)
- COLQ: single-cell sequencing (PMID 30093597)
- COMMD1 (copper metabolism domain containing 1): single-cell sequencing (PMID 30093597)
- COMMD10: single-cell sequencing (PMID 30093597)
- COMMD2: single-cell sequencing (PMID 30093597)
- COMMD3: single-cell sequencing (PMID 30093597)
- COMMD5: single-cell sequencing (PMID 30093597)
- COMMD6 (COMM domain containing 6): single-cell sequencing (PMID 30093597)
- COMMD7: single-cell sequencing (PMID 30093597)
- COMMD8: single-cell sequencing (PMID 30093597)
- COPB1: single-cell sequencing (PMID 30093597)
- COPB2: single-cell sequencing (PMID 30093597)
- COPE (coat protein complex I subunit epsilon): single-cell sequencing (PMID 30093597)
- COPG1: single-cell sequencing (PMID 30093597)
- COPS3: single-cell sequencing (PMID 30093597)
- COPS4: single-cell sequencing (PMID 30093597)
- COPS5: single-cell sequencing (PMID 30093597)
- COPS6: single-cell sequencing (PMID 30093597)
- COPS8: single-cell sequencing (PMID 30093597)
- COPS9 (COP9 signalosome subunit 9): reported as MYEOV2; single-cell sequencing (PMID 30093597)
- COPZ1: single-cell sequencing (PMID 30093597)
- COQ10A: single-cell sequencing (PMID 30093597)
- COQ10B: single-cell sequencing (PMID 30093597)
- COQ5: single-cell sequencing (PMID 30093597)
- COQ8A: reported as ADCK3; single-cell sequencing (PMID 30093597)
- COQ9: single-cell sequencing (PMID 30093597)
- CORO1A: single-cell sequencing (PMID 30093597)
- CORO7: single-cell sequencing (PMID 30093597)
- COTL1: single-cell sequencing (PMID 30093597)
- COX11: single-cell sequencing (PMID 30093597)
- COX14: single-cell sequencing (PMID 30093597)
- COX15: single-cell sequencing (PMID 30093597)
- COX16: single-cell sequencing (PMID 30093597)
- COX17: single-cell sequencing (PMID 30093597)
- COX19: single-cell sequencing (PMID 30093597)
- COX4I1 (cytochrome c oxidase subunit 4I1): single-cell sequencing (PMID 30093597)
- COX5A: single-cell sequencing (PMID 30093597)
- COX5B: single-cell sequencing (PMID 30093597)
- COX6A1: single-cell sequencing (PMID 30093597)
- COX6B1: single-cell sequencing (PMID 30093597)
- COX6C: single-cell sequencing (PMID 30093597)
- COX7A2: single-cell sequencing (PMID 30093597)
- COX7A2L: single-cell sequencing (PMID 30093597)
- COX7B: single-cell sequencing (PMID 30093597)
- COX7C: single-cell sequencing (PMID 30093597)
- COX8A: single-cell sequencing (PMID 30093597)
- COXFA4: single-cell sequencing (PMID 30093597)
- CPD: single-cell sequencing (PMID 30093597)
- CPLANE1: reported as C5orf42; single-cell sequencing (PMID 30093597)
- CPNE1: single-cell sequencing (PMID 30093597)
- CPNE3 (copine 3): single-cell sequencing (PMID 30093597)
- CPSF4 (cleavage and polyadenylation specific factor 4): single-cell sequencing (PMID 30093597)
- CPSF6: single-cell sequencing (PMID 30093597)
- CPSF7: single-cell sequencing (PMID 30093597)
- CRACR2A: single-cell sequencing (PMID 30093597)
- CRBN: single-cell sequencing (PMID 30093597)
- CRCP: single-cell sequencing (PMID 30093597)
- CREB1: single-cell sequencing (PMID 30093597)
- CREB3: single-cell sequencing (PMID 30093597)
- CREB3L4: single-cell sequencing (PMID 30093597)
- CREBBP: single-cell sequencing (PMID 30093597)
- CREBRF (CREB3 regulatory factor): single-cell sequencing (PMID 30093597)
- CRELD1: single-cell sequencing (PMID 30093597)
- CRELD2: single-cell sequencing (PMID 30093597)
- CREM: single-cell sequencing (PMID 30093597)
- CRIP1 (cysteine rich protein 1): single-cell sequencing (PMID 30093597)
- CRIPT: single-cell sequencing (PMID 30093597)
- CRLF3: single-cell sequencing (PMID 30093597)
- CRNKL1: single-cell sequencing (PMID 30093597)
- CRTAM: single-cell sequencing (PMID 30093597)
- CRTC2: single-cell sequencing (PMID 30093597)
- CRTC3: single-cell sequencing (PMID 30093597)
- CRY1: single-cell sequencing (PMID 30093597)
- CRY2: single-cell sequencing (PMID 30093597)
- CRYBG1: reported as AIM1; single-cell sequencing (PMID 30093597)
- CRYL1: single-cell sequencing (PMID 30093597)
- CRYZ: single-cell sequencing (PMID 30093597)
- CRYZL1: single-cell sequencing (PMID 30093597)
- CSDE1: single-cell sequencing (PMID 30093597)
- CSF2 (colony stimulating factor 2): single-cell sequencing (PMID 30093597)
- CSGALNACT2: single-cell sequencing (PMID 30093597)
- CSK (C-terminal Src kinase): single-cell sequencing (PMID 30093597)
- CSNK1A1: single-cell sequencing (PMID 30093597)
- CSNK1D: single-cell sequencing (PMID 30093597)
- CSNK1G1 (casein kinase 1 gamma 1): single-cell sequencing (PMID 30093597)
- CSNK1G2: single-cell sequencing (PMID 30093597)
- CSNK1G3: single-cell sequencing (PMID 30093597)
- CSNK2A1: single-cell sequencing (PMID 30093597)
- CSNK2B: single-cell sequencing (PMID 30093597)
- CSRNP1: single-cell sequencing (PMID 30093597)
- CST7: single-cell sequencing (PMID 30093597)
- CSTB: single-cell sequencing (PMID 30093597)
- CSTF2T: single-cell sequencing (PMID 30093597)
- CTB-31O20.2: single-cell sequencing (PMID 30093597)
- CTB-43P18.1: single-cell sequencing (PMID 30093597)
- CTBP1: single-cell sequencing (PMID 30093597)
- CTBP1-AS: single-cell sequencing (PMID 30093597)
- CTBP1-DT: reported as CTBP1-AS2; single-cell sequencing (PMID 30093597)
- CTBP2: single-cell sequencing (PMID 30093597)
- CTC-479C5.12: single-cell sequencing (PMID 30093597)
- CTC-487M23.8: single-cell sequencing (PMID 30093597)
- CTC-523E23.11: single-cell sequencing (PMID 30093597)
- CTC1: single-cell sequencing (PMID 30093597)
- CTCF: single-cell sequencing (PMID 30093597)
- CTD-2035E11.3: single-cell sequencing (PMID 30093597)
- CTD-2090I13.1: single-cell sequencing (PMID 30093597)
- CTD-2162K18.3: single-cell sequencing (PMID 30093597)
- CTD-2325P2.4: single-cell sequencing (PMID 30093597)
- CTD-2341M24.1: single-cell sequencing (PMID 30093597)
- CTD-2384A14.1: single-cell sequencing (PMID 30093597)
- CTD-2538C1.2: single-cell sequencing (PMID 30093597)
- CTD-2540F13.2: single-cell sequencing (PMID 30093597)
- CTD-2544N14.3: single-cell sequencing (PMID 30093597)
- CTD-3184A7.4: single-cell sequencing (PMID 30093597)
- CTDNEP1: single-cell sequencing (PMID 30093597)
- CTDP1: single-cell sequencing (PMID 30093597)
- CTDSP1 (CTD small phosphatase 1): single-cell sequencing (PMID 30093597)
- CTHRC1: single-cell sequencing (PMID 30093597)
- CTNNBIP1: single-cell sequencing (PMID 30093597)
- CTNNBL1: single-cell sequencing (PMID 30093597)
- CTPS1: single-cell sequencing (PMID 30093597)
- CTR9: single-cell sequencing (PMID 30093597)
- CTSC: single-cell sequencing (PMID 30093597)
- CTSD: single-cell sequencing (PMID 30093597)
- CTSO (cathepsin O): single-cell sequencing (PMID 30093597)
- CTSW (cathepsin W): single-cell sequencing (PMID 30093597)
- CUEDC2: single-cell sequencing (PMID 30093597)
- CUL1: single-cell sequencing (PMID 30093597)
- CUL2: single-cell sequencing (PMID 30093597)
- CUL3: single-cell sequencing (PMID 30093597)
- CUL4A: single-cell sequencing (PMID 30093597)
- CUTA: single-cell sequencing (PMID 30093597)
- CUTC: single-cell sequencing (PMID 30093597)
- CWC15: single-cell sequencing (PMID 30093597)
- CWC22 (CWC22 spliceosome associated protein): single-cell sequencing (PMID 30093597)
- CWC25: single-cell sequencing (PMID 30093597)
- CWF19L1: single-cell sequencing (PMID 30093597)
- CWF19L2: single-cell sequencing (PMID 30093597)
- CXCR3 (C-X-C motif chemokine receptor 3): single-cell sequencing (PMID 30093597)
- CXCR4: single-cell sequencing (PMID 30093597)
- CXCR5: single-cell sequencing (PMID 30093597)
- CXCR6: single-cell sequencing (PMID 30093597)
- CXorf38: single-cell sequencing (PMID 30093597)
- CXorf65: single-cell sequencing (PMID 30093597)
- CXXC1: single-cell sequencing (PMID 30093597)
- CXXC5: single-cell sequencing (PMID 30093597)
- CYB561A3: single-cell sequencing (PMID 30093597)
- CYB561D2: single-cell sequencing (PMID 30093597)
- CYB5A: single-cell sequencing (PMID 30093597)
- CYB5B: single-cell sequencing (PMID 30093597)
- CYB5D1: single-cell sequencing (PMID 30093597)
- CYBA: single-cell sequencing (PMID 30093597)
- CYBC1: reported as C17orf62; single-cell sequencing (PMID 30093597)
- CYC1: single-cell sequencing (PMID 30093597)
- CYCS (cytochrome c, somatic): single-cell sequencing (PMID 30093597)
- CYFIP2: single-cell sequencing (PMID 30093597)
- CYLD: single-cell sequencing (PMID 30093597)
- CYP20A1: single-cell sequencing (PMID 30093597)
- CYP2R1: single-cell sequencing (PMID 30093597)
- CYRIB: reported as FAM49B; single-cell sequencing (PMID 30093597)
- CYTH1: single-cell sequencing (PMID 30093597)
- CYTIP: single-cell sequencing (PMID 30093597)
- CYTOR (cytoskeleton regulator RNA): reported as LINC00152; single-cell sequencing (PMID 30093597)
- CZIB: reported as C1orf123; single-cell sequencing (PMID 30093597)
- DAD1: single-cell sequencing (PMID 30093597)
- DALRD3: single-cell sequencing (PMID 30093597)
- DAP: single-cell sequencing (PMID 30093597)
- DAP3: single-cell sequencing (PMID 30093597)
- DARS1: reported as DARS; single-cell sequencing (PMID 30093597)
- DAXX: single-cell sequencing (PMID 30093597)
- DAZAP1: single-cell sequencing (PMID 30093597)
- DAZAP2: single-cell sequencing (PMID 30093597)
- DBF4: single-cell sequencing (PMID 30093597)
- DBI: single-cell sequencing (PMID 30093597)
- DBNL: single-cell sequencing (PMID 30093597)
- DCAF11 (DDB1 and CUL4 associated factor 11): single-cell sequencing (PMID 30093597)
- DCAF13: single-cell sequencing (PMID 30093597)
- DCAF16: single-cell sequencing (PMID 30093597)
- DCAF5 (DDB1 and CUL4 associated factor 5): single-cell sequencing (PMID 30093597)
- DCAF6: single-cell sequencing (PMID 30093597)
- DCAF7: single-cell sequencing (PMID 30093597)
- DCK: single-cell sequencing (PMID 30093597)
- DCLRE1C: single-cell sequencing (PMID 30093597)
- DCN: single-cell sequencing (PMID 30093597)
- DCP1A: single-cell sequencing (PMID 30093597)
- DCP2 (decapping mRNA 2): single-cell sequencing (PMID 30093597)
- DCPS: single-cell sequencing (PMID 30093597)
- DCTD: single-cell sequencing (PMID 30093597)
- DCTN1: single-cell sequencing (PMID 30093597)
- DCTN2: single-cell sequencing (PMID 30093597)
- DCTN3: single-cell sequencing (PMID 30093597)
- DCTN6: single-cell sequencing (PMID 30093597)
- DCUN1D1: single-cell sequencing (PMID 30093597)
- DCUN1D5: single-cell sequencing (PMID 30093597)
- DCXR (dicarbonyl and L-xylulose reductase): single-cell sequencing (PMID 30093597)
- DDA1: single-cell sequencing (PMID 30093597)
- DDB1: single-cell sequencing (PMID 30093597)
- DDB2: single-cell sequencing (PMID 30093597)
- DDHD1 (DDHD domain containing 1): single-cell sequencing (PMID 30093597)
- DDIT3: single-cell sequencing (PMID 30093597)
- DDIT4 (DNA damage inducible transcript 4): single-cell sequencing (PMID 30093597)
- DDOST: single-cell sequencing (PMID 30093597)
- DDRGK1: single-cell sequencing (PMID 30093597)
- DDT: single-cell sequencing (PMID 30093597)
- DDX1 (DEAD-box helicase 1): single-cell sequencing (PMID 30093597)
- DDX10: single-cell sequencing (PMID 30093597)
- DDX11: single-cell sequencing (PMID 30093597)
- DDX17: single-cell sequencing (PMID 30093597)
- DDX18: single-cell sequencing (PMID 30093597)
- DDX19B: single-cell sequencing (PMID 30093597)
- DDX21: single-cell sequencing (PMID 30093597)
- DDX24: single-cell sequencing (PMID 30093597)
- DDX27: single-cell sequencing (PMID 30093597)
- DDX28: single-cell sequencing (PMID 30093597)
- DDX39A (DExD-box helicase 39A): single-cell sequencing (PMID 30093597)
- DDX39B: single-cell sequencing (PMID 30093597)
- DDX3X: single-cell sequencing (PMID 30093597)
- DDX3Y: single-cell sequencing (PMID 30093597)
- DDX41: single-cell sequencing (PMID 30093597)
- DDX46: single-cell sequencing (PMID 30093597)
- DDX49: single-cell sequencing (PMID 30093597)
- DDX5: single-cell sequencing (PMID 30093597)
- DDX50: single-cell sequencing (PMID 30093597)
- DDX52: single-cell sequencing (PMID 30093597)
- DDX55 (DEAD-box helicase 55): single-cell sequencing (PMID 30093597)
- DDX6: single-cell sequencing (PMID 30093597)
- DDX60: single-cell sequencing (PMID 30093597)
- DECR1: single-cell sequencing (PMID 30093597)
- DEDD2: single-cell sequencing (PMID 30093597)
- DEF6: single-cell sequencing (PMID 30093597)
- DEGS1: single-cell sequencing (PMID 30093597)
- DEGS2: single-cell sequencing (PMID 30093597)
- DEK: single-cell sequencing (PMID 30093597)
- DENND1B: single-cell sequencing (PMID 30093597)
- DENND1C: single-cell sequencing (PMID 30093597)
- DENND2D: single-cell sequencing (PMID 30093597)
- DENND4A: single-cell sequencing (PMID 30093597)

Cell type: Natural killer T (NKT) cell, Fetal kidney
Cell Ontology: CL:0000623
Papers: Single-cell transcriptomes from human kidneys reveal the cellular identity of renal tumors. Science (New York, N.Y.) 2018 (PMID 30093597)
